# TG(20:4(5Z,8Z,11Z,14Z)/22:1(13Z)/22:2(13Z,16Z))

Organism: Homo sapiens
Source: Harmonizome dataset HMDB Metabolites of Enzymes
Set type: metabolite
Association: protein-metabolite associations by manual literature curation
Measurement: association by literature curation

Genes (34):
- APOA1 (apolipoprotein A1)
- APOA4 (apolipoprotein A4)
- APOA5 (apolipoprotein A5)
- APOB (apolipoprotein B)
- APOC3 (apolipoprotein C3)
- APOE (apolipoprotein E)
- CD36 (CD36 molecule (CD36 blood group))
- CEL (carboxyl ester lipase)
- CES1 (carboxylesterase 1)
- CETP (cholesteryl ester transfer protein)
- CPT1A (carnitine palmitoyltransferase 1A)
- CPT1B (carnitine palmitoyltransferase 1B)
- CPT2 (carnitine palmitoyltransferase 2)
- DGAT1 (diacylglycerol O-acyltransferase 1)
- DGAT2 (diacylglycerol O-acyltransferase 2)
- LIPA (lipase A, lysosomal acid type)
- LIPC (lipase C, hepatic type)
- LIPE (lipase E, hormone sensitive type)
- LIPF (lipase F, gastric type)
- LIPG (lipase G, endothelial type)
- LPL (lipoprotein lipase)
- MGLL (monoglyceride lipase)
- MOGAT1 (monoacylglycerol O-acyltransferase 1)
- MOGAT2 (monoacylglycerol O-acyltransferase 2)
- MOGAT3 (monoacylglycerol O-acyltransferase 3)
- MTTP (microsomal triglyceride transfer protein)
- P4HB (prolyl 4-hydroxylase subunit beta)
- PLB1 (phospholipase B1)
- PNLIP (pancreatic lipase)
- PNLIPRP1 (pancreatic lipase related protein 1)
- PNLIPRP2 (pancreatic lipase related protein 2 (gene/pseudogene))
- PNPLA3 (patatin like domain 3, 1-acylglycerol-3-phosphate O-acyltransferase)
- PNPLA4 (patatin like domain 4, phospholipase and triacylglycerol lipase)
- SLC27A1 (solute carrier family 27 member 1)

Link: http://www.hmdb.ca/metabolites/HMDB54156
